Gene list: S117
Species: Homo sapiens
Database: Harmonizome dataset DepMap CRISPR Gene Dependency
Description: Sarcoma, NOS cell line (Cancer Dependency Map)
Link: https://depmap.org/portal/cell_line/ACH-000037
Set type: cell line
Association: gene-cell line associations by sensitivity of cell line to gene knockdown
Measurement: relative cell proliferation

Genes (813):
POPDC2, MSANTD1, MLNR, LAD1, UTF1, SLC36A1, IVL, IL36G, PLCH1, PRELID3A, NTSR2, FAM89A, CXCR6, DGAT2, WRNIP1, CPNE9, IFT70B, ZNF853, ITPRID1, SLC25A34, PTPN6, HYAL1, STK32B, COL20A1, C15orf61,
ACOT7, UPK2, MARCHF11, GCDH, ABHD2, NECAP1, CYB5R1, CCDC7, WWOX, ZFYVE21, SIGLEC6, JAKMIP2, SLC23A3, BICDL1, MYLIP, RANGRF, SLC6A16, TMEM145, FAM43B, PCDHGA10, LRP1B, BBS2, ARSL, OTUB2, UBN2,
AP3D1, TMEM178B, TOPORS, SORD, GALNT15, IL17REL, TMEM35A, LYPD3, KLHDC8B, SLC22A2, PRRT1, ZIC5, NKD1, SLC22A3, SLC25A47, MARVELD3, PACC1, PRRT3, ACY1, PEX14, OTUD3, GPR65, PDE3A, PCBD2, PLEKHG7,
KRT81, DMP1, PANK2, FAM199X, MATCAP1, NLRP12, BARX1, KRT77, PCDHAC2, TRPM4, NOS1AP, GREM2, LAMP5, FADS6, GCNT2, NXT2, GPR101, FRY, CCDC166, TEX47, FBXL16, GAD1, STEAP1B, RNF125, KCNAB1,
PSMB9, SPATA16, SDC4, GLTPD2, WNT8B, EHD4, PPP1R36, CAGE1, ICAM4, CAP2, RAD54L2, MLANA, UCP1, OR51B5, SLC25A23, CDC34, RTP3, C5orf46, GJA8, TRPM8, FREM3, TJP2, SLC6A1, PRDM2, CTLA4,
CACHD1, CES4A, RFX4, ZNF543, RAB32, PRSS58, VPS37D, ZMYND11, SLFN14, LRRC27, CDR2L, SYCE1L, METTL21A, PAOX, HSD11B2, TUSC1, TREX2, SNX33, GOLM2, B3GAT1, SH3GLB2, RHOBTB2, ANKK1, CEP20, PCIF1,
ROS1, ADGRG4, SULT1A1, CLCN4, REM2, BPGM, TSGA10, ZNF48, MAB21L3, FHIP2B, CRISPLD1, SIKE1, MAGEB17, MYO1F, ECHDC3, SPATA6, TMEM52B, RBM27, MYH13, RGS21, COQ9, HCRT, SIX5, CA5B, GPR82,
GALP, GPRC6A, ANGEL2, ARRB1, MT1M, CTF1, FHL1, ZC2HC1B, CLEC7A, CCR9, NECAP2, AGTPBP1, WDR45B, SPINDOC, GPR62, SOCS6, DNAJC16, ACTL10, EPDR1, DERA, SPAG9, KRTAP10-10, ZNF816, KDR, STUM,
FAM120AOS, ALPG, SLC27A4, VAX1, SCX, GTSF1, ATP11A, CCDC177, PTPRG, ADIRF, PAX8, TM4SF1, GALNT4, PLXDC2, MAGED2, OR1L6, GLIPR1, CAPS, VWA1, BTN3A2, MYADML2, ACE2, GPA33, RXRB, APP,
CDC42EP4, MARCKS, GLO1, NLRP14, CTSL, CXCL8, IDH1, SCARB1, AGMAT, BIRC7, PKIB, TMEM216, NNMT, MTHFR, ANKRD13C, ZNF527, PTPN14, KIFC1, CLDN18, SCNN1G, SLC30A10, DEUP1, KCNA1, SLC16A11, CMTM2,
NANOS1, SAMD7, TIMP1, SNAI3, SEPTIN8, ATP6V1E2, NRCAM, SYTL2, CHRNG, BAIAP2L2, SLF2, FBXO28, ADGRG6, CLEC4F, CST5, ZNF707, HS3ST6, SLC35D2, CD302, GCGR, NMUR1, RAB31, EVPL, KRT40, NPC2,
PPP1R42, ALLC, TGM2, TMEM170A, OSGIN2, SLC29A2, LPAR4, CHADL, MAGEB4, EFCC1, LRMDA, FAM163B, CXXC4, CYP27C1, PNLIP, SMIM13, AMDHD1, OR5M10, TNFRSF11A, TRPC7, CXXC5, TUSC3, GPR20, SIRT7, TMEM169,
FUNDC2, PCDH11X, DISP3, KIF5A, TCERG1L, ZBED3, KCNG3, SERPINA4, PLA1A, PDXP, NFAM1, PHKB, MECP2, CXCR1, FSCN2, CEMIP2, TIAM2, MMEL1, PDF, IKZF5, SMCO4, RSPH3, TEAD2, AACS, WDTC1,
DBX2, DOCK9, OR4K14, BCAP31, FARP2, UBD, CST11, F13B, KIF20B, FAM53A, TXNDC5, CNIH4, ZC3H12B, ERLEC1, CYP3A4, BHLHA9, DCLK2, ZNF319, MAGEB18, OR5W2, CTXN1, RAB8A, TEX13B, KRTAP5-6, LY6D,
DCHS2, KRTAP5-5, MBD3L1, ZNF205, C2orf80, H2BC1, FANK1, DRD2, ZNF518B, FKBP11, DLC1, SCP2D1, C10orf105, CACNA1G, RASSF1, PHLDA3, GSN, OR2A12, SLFN12L, UBE2E1, SOX3, ZNF146, RYR2, ZNF208, CDIP1,
STAR, TUBB6, RAB43, IFFO2, ASAH1, GMPR, DEFB127, NLRP4, CMKLR1, AKR1D1, NEMF, CNMD, PLB1, ST18, SLC24A3, NFE2, PLIN4, NCEH1, ASB4, CCS, PPP4R3A, IGDCC4, ARHGEF10L, ZNF671, PHAF1,
ZFP41, HOXA4, TMPRSS15, THPO, SCARA3, SPTA1, SLC52A1, CLDN11, TMEM231, ABCG1, KLC1, PUDP, MSMP, DENND2A, LAPTM4A, CASP6, GRHPR, GBX2, EGLN1, EMC10, GPR119, YIPF7, TRHDE, TMEM187, LRRC41,
HABP4, NCR1, TRIB3, RHOV, SLC16A8, TEX29, MTNR1B, MAP3K5, ADCK2, UGT2B28, OR5I1, ATXN1L, ABCD3, FGF17, ZCWPW1, MLYCD, PYGO1, CCDC146, ARID4B, TPP2, KCNA3, C1GALT1, RAB11FIP5, VDAC2, CSNK1G3,
TTLL6, KRTAP1-5, CMC2, FBXO17, SLC22A5, STK17A, RAB25, TIGD3, ZNF467, STS, KLHL21, LRRC58, DEFB135, COBL, FBXL8, KIF27, ABCD1, POTEH, CCR4, HOXC4, KLK15, CDKN2D, TEDDM1, MYO5C, PKHD1,
ADI1, QPCT, CARD10, RNF224, LGALS13, OR51Q1, ESRRG, PLAUR, HSD3B1, USH1C, ZDHHC11, ZCCHC10, DGKQ, ABCB6, PRUNE2, PPP1R27, TMEM185A, OR51S1, PCDHA12, CHRNB3, RNF128, SETX, KIF2C, ODAD3, IP6K2,
MATN4, CHN2, CBLN4, ACSBG1, MACROD1, KDM3A, SPP2, ARHGAP8, MAPKAPK2, RMND5A, KRT37, NEO1, MBNL3, HSPB1, IGFL4, OPHN1, HSD11B1L, CD70, THAP12, CBLN2, LPAR5, SSX5, PANX2, ISG20, CLEC3B,
CA6, LRRC3, INO80C, WHR1, PSMA8, TMEM266, CKB, SYNJ2, USP28, PLXDC1, AK3, C11orf71, SETD7, GOLGA7B, ZNF799, GNPAT, STX12, CCDC90B, ZNF419, CLCN1, GSG1L, POU5F2, TAGLN, SERPINB13, CALR3,
KCTD19, SCCPDH, ATAD2, NME7, PARP12, CYGB, PTPRR, GPR31, RFXAP, IPCEF1, FBXL6, ARHGEF19, FHDC1, TEKT2, ZNF711, KRT20, UPK3A, NANOGNB, LARGE1, NUP62CL, IMMP1L, NKIRAS1, ANGPT4, CDH13, PIN1,
EXOC6B, ZNF831, DNAL1, ARHGAP18, FAM110A, PI3, FBXO48, PUM2, SLC31A2, LRRC26, SDCCAG8, C6orf120, PCDHA7, SECISBP2, RAPGEF3, JUN, CAPN5, CFHR2, BTN3A1, SSH1, AGPAT2, MTNR1A, CTCFL, MOB3C, ZFYVE16,
ZNF16, ZNF787, LAMA1, APBB1IP, BAG5, DYNLRB2, ONECUT3, LYST, GPS2, SELENON, LCE3A, LMNB1, IFT54, TMEM33, GRIA2, PIRT, MYO9A, CACNG7, CYTH4, VCAN, OR52D1, ATOH7, CD2BP2, CDC42BPA, TMEM213,
RGS2, ZNF558, CNTN2, MIB2, TNNC2, NUDT8, DCD, MBD6, LARP4, TTYH1, SLC39A4, OR5V1, CASP2, LHX9, TTC3, GSDMC, PHC1, KIR3DL3, ERV3-1, MCTS1, KRT34, GPRASP1, COLGALT1, CLCN6, BCAM,
PACRG, MAGEC2, JAZF1, CATSPERH, UBQLNL, HECW2, ANKRD27, SERTAD4, LGALS16, SERTAD3, AKR1C2, RNH1, PDE6A, PRAMEF4, DDX19A, DTX4, CUTA, WBP2, HMSD, LRRFIP1, MINAR2, WNT3, ILRUN, TIMM8A, NIM1K,
CLU, RNF141, MOB1A, ARFIP2, TBC1D21, FBXL15, APLNR, UBL4B, ADGRA2, RNF213, TSPEAR, RNF123, SEMA4A, TGFA, NCOA3, SLC24A4, ECI1, SERPINA6, PGAP6, TLX1, OR2D2, NIPA1, PCDHA11, FBXO6, INPP5F,
SCYL2, ANKRD13A, CHDH, AKAP3, SEC22A, MOG, C1QC, PRTFDC1, NMBR, OPRM1, SHKBP1, AKR7A2, SOCS7, ZSCAN18, SENP5, TRIQK, CCKBR, SRSF4, ROR2, PLXNB2, RHOF, LELP1, NECTIN3, GLB1L2, GPATCH2L,
MARK1, SGK2, UBAP1L, CD69, SLC13A2, MAGEA10, B2M, XPA, CACNA2D3, GALR2, SLC1A6, TBC1D26, ATP1B2, PSMB10, TMPRSS12, PAFAH1B3, GSX1, SLC37A3, OCEL1, KLHL26, LRRN1, GNA11, OSBPL10, REC114, LEPROTL1,
TBCCD1, BDH1, DSPP, CNNM3, KNSTRN, NAPEPLD, CA12, CBR3, ARAP2, ZNF221, LRRC4, ALKBH7, BTBD7, SFTPC, ZSCAN1, MSI1, SPATA18, TSPYL6, MCCC1, SERPINE2, RGS10, C5orf15, DEFB113, CLEC4E, TOR2A,
SLC35E2B, LTB, EPHB4, KLRG2, RNASE10, CEACAM3, TMPRSS3, CGA, CD276, PLPBP, GAL3ST3, MBNL1, KIF19, LYG1, TBX6, OR4C11, JCAD, ZHX3, ZNRF4, TDRD3, TMEM182, WAC, C5orf47, ECEL1, APBA2,
TMEM247, PROCR, CPLX4, TTN, GPX8, SPSB4, OR10J1, HIF1AN, ACAA1, CATSPERE, CLDN23, NDUFAF2, LYPLAL1
